Organism: Mus musculus
Source: Gene Ontology annotations
Aspect: biological process
Evidence codes: ISO sequence orthology

Genes annotated directly (1):
- Ahr (aryl-hydrocarbon receptor): involved in, ISO

GO term: positive regulation of mating-type specific transcription, DNA-templated
Any mating-type specific process that activates or increases the rate of cellular DNA-templated transcription.
Identifier: GO:0045895
Synonyms: positive regulation of mating-type specific transcription, DNA-dependent; up regulation of transcription, mating-type specific; up-regulation of transcription, mating-type specific; upregulation of transcription, mating-type specific
Parent terms: is a regulation of mating-type specific transcription, DNA-templated; is a positive regulation of DNA-templated transcription
